# eukaryotic translation initiation factor 4F complex

Organism: Xenopus tropicalis
Source: Gene Ontology annotations
Aspect: cellular component
Evidence codes: IBA biological aspect of ancestor

The eukaryotic translation initiation factor 4F complex is composed of eIF4E, eIF4A and eIF4G; it is involved in the recognition of the mRNA cap, ATP-dependent unwinding of the 5'-terminal secondary structure and recruitment of the mRNA to the ribosome.

Genes annotated directly: part of, IBA (8):
eif4e1b, eif4e3, eif4e, eif4e2, eif4g1, eif4g3, MGC89871, eif4g2

Identifier: GO:0016281
Synonyms: cytoplasmic cap-binding complex; eIF-4F
Parent terms: is a RNA cap binding complex; part of cytoplasm
